Organism: Candida tropicalis MYA-3404
Source: Gene Ontology annotations
Aspect: biological process
Evidence codes: IEA electronic annotation

Genes annotated directly (1):
- CTRG_04676 (guanine nucleotide exchange factor): acts upstream of or within, IEA

GO term: detoxification of arsenic-containing substance
Any process that reduces or removes the toxicity of compounds containing arsenic, including arsenates, arsenites, and arsenides. These include transport of such compounds away from sensitive areas and to compartments or complexes whose purpose is sequestration of arsenic or arsenic-containing compounds.
Identifier: GO:0071722
Synonyms: detoxification of arsenic
Parent terms: is a detoxification; part of response to arsenic-containing substance
